GO0019166 trans 2 enoyl coa reductase nadph activity
Homo sapiens, miEAA, miRWalk GO mature

microRNAs (8):
- hsa-miR-124-3p
- hsa-let-7f-1-3p
- hsa-miR-1-3p
- hsa-miR-193b-3p
- hsa-miR-615-3p
- hsa-miR-744-5p
- hsa-miR-331-3p
- hsa-miR-155-5p
